hsa-miR-4423-5p
Homo sapiens, DIANA-TarBase v9

Targets supported by HITS-CLIP (660):
AAK1 ABCA2 ABCA3 ABCB6 ABCC5 ABHD3 ACSL3 ACTN4 ACTR2 ACTR3 ADCY6 ADSL AFF4 AFG2A AGAP2 AGO3 AGPAT5 AHCYL1 AHSA1 AKAP11 AKAP13 ALDH2 ALDH4A1 ALPL ANGPTL2
ANK2 ANKHD1 ANKHD1-EIF4EBP3 ANKRD10 ANKS1B ANLN ANO4 AP2M1 APC APC2 API5 APLNR ARCN1 ARHGAP29 ARHGAP5 ARID5B ARL2-SNX15 ARL8B ARMC6 ARPC5 ATG9A ATN1 ATP1A2 ATP2B1 ATP6V1G2-DDX39B
ATP8A1 ATP8B1 ATP9A ATRN B4GALNT1 B4GALT5 BAZ2A BCAT1 BCL7B BIN3 BIRC6 BLOC1S1 BMAL2 BPNT2 BTBD3 C21orf91 C2CD5 C2orf80 C3 CAB39 CACNA1C CALM3 CAMK2B CAMSAP1 CANX
CASK CASKIN2 CASTOR2 CCDC186 CCDC88A CCNT1 CCNT2 CCT2 CDC25B CDC27 CDC37L1 CDH10 CDH8 CDK14 CDK9 CDKN1A CDV3 CEP19 CHD6 CHI3L1 CHMP2B CHPF CKAP5 CLIP1 CLIP3
CLTA CLTC CNDP2 CNTN2 CNTNAP2 CNTNAP4 CNTROB COG5 COPA COPG2 COPS2 COQ10B COX5B CPD CREBBP CRELD1 CRIM1 CRY2 CRYBG3 CS CSDE1 CSE1L CSF1R CSNK1A1 CSNK1E
CSRNP3 CTNNA2 CTNND2 CTSA CTSL CUL3 CUL4B CYRIB DAAM2 DAB2IP DBT DCAF11 DCAF7 DCLK1 DCTN1 DDX17 DDX6 DGKB DGKE DHX30 DLG2 DLGAP3 DLGAP4 DMTF1 DMXL2
DNAJA1 DNAJA2 DNAJB12 DNAJB2 DNM1 DNM1L DNM3 DOCK3 DOK6 DOP1A DR1 DST DTNA DYNC2H1 EDIL3 EGLN2 EHBP1 EIF2B4 EIF3H EIF4G3 EIF5AL1 ELFN2 ELMO1 ELP6 ENAH
ENOPH1 ENPP2 ENSG00000198211 ENSG00000249240 ENSG00000258790 ENSG00000262304 ENSG00000268279 ENSG00000268797 ENSG00000276087 ENSG00000282034 ENSG00000282278 ENSG00000283189 ENSG00000283761 ENSG00000284431 ENSG00000284820 ENSG00000285708 ENSG00000286001 ENSG00000287694 ENSG00000288550 ENSG00000288894 ENSG00000290230 EPHB2 EPHB4 EPM2AIP1 EPN3
EPS15 ERBB4 ETFA ETNPPL ETV5 EWSR1 EYA3 FAM76A FBXO32 FCGBP FEM1B FEZ2 FGF2 FGFR1OP2 FIP1L1 FKBP8 FLI1 FLNA FLRT2 FMNL2 FN1 FOLR2 FOSL2 FOXK2 FOXP1
FRY FSCN1 FUBP1 G3BP2 GABRA5 GAS7 GDA GIGYF2 GIT1 GLCCI1 GLS GNAZ GNB4 GPAA1 GPR27 GPRASP2 GPRC5C GPSM1 GRIN2B GRSF1 GSPT1 GSTP1 H2AC18 H2AC6 HDGFL3
HDLBP HEATR5B HECTD4 HERC1 HERC2 HERC3 HIF1AN HIPK2 HIVEP3 HK1 HLA-E HMG20A HNRNPAB HNRNPD HNRNPLL HNRNPM HNRNPUL1 HOOK3 HRH3 HSPA1B HSPA1L HSPA2 HTR2A HTT HUWE1
HYOU1 IFT172 IFT70B IGF1R IL4R IL6ST IMMT IMPA1 INSR INSYN2B IPO5 IQCJ-SCHIP1 IQGAP1 ITGA7 ITSN1 JADE1 JDP2 KALRN KBTBD11 KCNA3 KCNAB2 KCNAB3 KCNJ9 KCNQ2 KCTD4
KHNYN KIF1A KIF1C KIF5C KIZ KLF12 KMT2C KPNA3 KSR1 LAMA5 LAMB2 LCA5 LDB1 LGALSL LIG4 LINGO2 LPCAT2 LPGAT1 LRP1 LRP1B MACF1 MAGED2 MAGI3 MAOB MAP2
MAP7D2 MAP9 MAPT MAST1 MATR3 MAZ MCM4 MCPH1 MDH1 MECOM MED15 MED19 MED24 MED28 MEF2A MFSD1 MIGA1 MINK1 MKLN1 MLLT1 MON2 MPPED1 MRPL16 MRPS14 MRPS34
MSH6 MTDH MTPN MYADM MYH10 MYH11 MYH9 MYO10 MYO18A MYO5A MYO6 MYO9A MYT1L NAA25 NAGLU NAPEPLD NBAS NBR1 NCAM2 NCBP3 NCOA1 NDRG3 NECAP1 NFAT5 NGLY1
NIPSNAP1 NIPSNAP2 NKTR NLGN2 NME1-NME2 NME2 NPC1 NPEPPS NPM1 NPNT NR3C1 NT5E NUCB1 NUDT16L1 NUMB NUP205 OAS2 ODC1 OLFM1 OPA1 OSBPL8 OXTR PABPC1 PAFAH1B1 PAK2
PANK3 PATL1 PAXBP1 PCCB PCDHAC2 PCNT PCNX1 PCYOX1 PDS5A PEX5 PFKP PGM3 PHAX PHF2 PHIP PHKG1 PIGV PIK3C2B PIK3R1 PIN1 PLEKHO2 PLPPR4 POGK POGZ POLG
POLGARF POLR2B POP1 PPFIBP1 PPIB PPM1G PPP1CB PPP1R10 PPP1R13B PPP1R9B PPP2R5D PPP3CA PPP4R4 PPP6R1 PPP6R3 PPWD1 PRKCE PRKDC PRORP PRPF39 PRPF4 PRPF8 PRRC2B PRRC2C PRUNE2
PSD PSEN1 PSMB7 PSMD6 PSMD8 PTDSS1 PTGER3 PTGES3 PTGFRN PTOV1 PTPRG PUM2 PWWP3B PYGB QSER1 RAB4B-EGLN2 RAB5B RAB6A RAB6B RABGAP1 RAD54L2 RAE1 RANBP3 RAP2A RAPGEF4
RBM4 RBSN RECQL REPS2 RGS17 RHOBTB3 RIMS1 RIPK1 RND2 RNF10 RNF167 RNF19A RNF216 RO60 RPL37 RSBN1L RUFY2 RXFP3 RYR2 SACS SALL1 SAMD12 SAR1A SATB1 SCAF8
SCCPDH SCG2 SCHIP1 SCN2A SCN8A SCRN1 SCYL2 SDHA SEC23A SEC62 SELENOH SETD2 SGCB SH3PXD2A SHPK SHTN1 SIPA1L1 SLC1A3 SLC25A4 SLC25A40 SLC2A1 SLC2A13 SLC35A3 SLC4A7 SLC5A3
SLC6A8 SLIT1 SLX4IP SMAD5 SMAP1 SMARCA2 SMCR8 SMIM14 SNAPC3 SNRNP200 SNRPN SNURF SNW1 SNX12 SNX15 SORBS1 SORCS1 SORL1 SOX9 SP1 SPART SPIN1 SPOCK1 SPTAN1 SPTBN1
SRCAP SRP72 SRSF11 ST18 STARD7 STAT3 STK24 STX17 STX1A SUMO2 SUPT6H SUSD6 SYN2 SYNE1 SYNPO2 SYT11 SYT16 TADA2A TAGLN TAMM41 TANC2 TAOK3 TBC1D20 TBC1D4 TBCC
TENM1 TET2 TFPI TGFBR2 TGFBR3 THRA THRAP3 THRB TJP1 TLCD5 TLE4 TLN1 TLR4 TMED8 TMEM106B TMEM276 TMEM43 TMOD2 TMUB2 TNIK TNKS2 TNPO1 TNRC6B TNRC6C TNS1
TOM1 TOMM70 TOPORS TP53INP2 TPCN1 TPTEP2-CSNK1E TRAPPC9 TRIM33 TRIM44 TRIP12 TRMT1L TRPC4 TSPAN4 TSPAN5 TTC21B TTC7B TUBB3 TXNL1 UBA1 UBAP1 UBE2K UBE2M UBQLN2 UBTD1 UGCG
UNC79 UPF3B URB1 USP46 VCF2 VCPIP1 VPS11 VPS13A VPS13B VPS13C VPS13D VPS33A VPS41 VPS8 VWF WBP4 WDR1 WDR47 WDR75 XK YPEL5 YWHAB ZBTB20 ZDHHC24 ZHX3
ZNF106 ZNF383 ZNF461 ZNF536 ZNF638 ZNF654 ZNF704 ZNF830 ZSWIM6 ZYG11B
